Set: lung small cell carcinoma
Species: Homo sapiens
Database: Harmonizome dataset DISEASES Text-mining Gene-Disease Association Evidence Scores
Description: A lung carcinoma that has_material_basis_in primitive-appearing cells that are smaller than normal cells. (Human Disease Ontology, DOID_5409)
Set type: disease
Association: gene-disease associations from automated text-mining of biomedical literature
Measurement: association by text-mining

Genes (182):
ENO2, GRP, SYP, CHGA, NCAM1, AVP, POMC, TP53, SLC5A7, MYCL, NKX2-1, RCVRN, CNN1, TOP1, CMBL, SST, B3GAT1, CLCN3, TRPC7, MS4A8, PPIE, NPS, SEZ6L, SEMA3B, PSMD1,
ENTPD8, PALD1, TAGLN, ENTPD3, AASDHPPT, ERCC1, NMB, MIRLET7A3, ABCC3, KCNH4, CCT5, CDKN2A, ERBB2, CALCA, JPT1, PSMA5, KRT20, PSMA1, RASSF1, PIP4K2A, HRAS, GAST, LHX6, KRT7, RALBP1,
ITGB5, TAC1, HNRNPK, ASCL1, NMBR, PCBP1, KRT19, ABCB1, BEST3, CD1E, NQO1, MIR217, CD44, DPYSL5, LHX2, VIP, MIR98, CDKN1B, GUCY2D, SKP2, PSMB5, UCKL1, HNRNPDL, PRAMEF6, UCK1,
BEST2, MIR197, NTS, BRS3, SCGN, HNRNPC, CHRNA4, FOSL1, OAT, RALB, GLE1, BCL2, UCK2, SMUG1, KRAS, HTATIP2, TMPRSS13, CEACAM6, LCK, CDH6, FBXO42, LCN1, NRAS, B4GALT5, MIRLET7D,
ALPG, ALPP, MYC, ALPL, MFGE8, SKI, RALA, RASSF5, KNG1, PSMB4, KMO, POU3F2, CYP1A1, ENTPD1, SNRPA, OPN3, PAX2, CASP3, ZMYND10, RARB, MET, RAB1A, SSTR2, MST1, MBD4,
PTEN, KRT5, CSF3, KHDRBS3, DNAH8, HMMR, TAPBP, BAX, ABCC1, EDN2, NAPSA, AR, ATP2C1, MIR137, SFTPA1, SOX1, MVP, MIR93, SLC19A1, EXO1, PDGFRA, HOXA5, CDR2L, KIR2DL2, MIRLET7C,
NUTM1, GFAP, LXN, ALK, VEGFD, PAX5, SSTR3, CASP8, SLC2A1, ROBO1, KRT4, PCSK9, CHST14, IGF1, IGFBP7, PAX9, EGFR, GGH, SERPINH1, KLK3, LGALS3BP, HTR1A, CALD1, MYOG, CXCR2,
VIM, ATP11A, PTGDR, CKB, SV2B, SERPINB6, CKM
